Organism: Homo sapiens
Source: GTRD 20.06 (part 1 of 8)
Method: at least one ChIP-seq meta-cluster of the factor in the promoter, -1000 to +100 bp from the transcription start site

Bound genes (22729):
7SK, A1BG, A1BG-AS1, A2M-AS1, A2ML1, A4GALT, AAAS, AACS, AADAC, AADACL2, AADAT, AAGAB, AAK1, AAMDC, AAMP, AANAT, AAR2, AARD, AARS1, AARS2, AARSD1, AASDH, AASDHPPT, AASS, AATBC,
AATF, ABAT, ABCA1, ABCA10, ABCA11P, ABCA12, ABCA13, ABCA15P, ABCA17P, ABCA2, ABCA3, ABCA4, ABCA5, ABCA6, ABCA7, ABCA8, ABCA9, ABCA9-AS1, ABCB1, ABCB10, ABCB4, ABCB6, ABCB7, ABCB8, ABCB9,
ABCC1, ABCC10, ABCC11, ABCC12, ABCC13, ABCC2, ABCC3, ABCC4, ABCC5, ABCC5-AS1, ABCC8, ABCC9, ABCD1, ABCD2, ABCD3, ABCD4, ABCE1, ABCF1, ABCF2, ABCF3, ABCG1, ABCG2, ABCG4, ABHD1, ABHD10,
ABHD11, ABHD12, ABHD12B, ABHD13, ABHD14A, ABHD14A-ACY1, ABHD14B, ABHD15, ABHD16A, ABHD16B, ABHD17A, ABHD17B, ABHD17C, ABHD18, ABHD2, ABHD3, ABHD4, ABHD5, ABHD6, ABHD8, ABI1, ABI2, ABI3, ABI3BP, ABITRAM,
ABL1, ABL2, ABLIM1, ABLIM2, ABLIM3, ABO, ABR, ABRACL, ABRAXAS1, ABRAXAS1P1, ABRAXAS2, ABT1, ABTB1, ABTB2, ABTB3, AC000068.2, AC000403.1, AC001226.1, AC002101.1, AC002310.2, AC002310.4, AC002368.1, AC002384.1, AC002401.1, AC002401.4,
AC002456.1, AC002470.1, AC002511.1, AC002550.2, AC002551.1, AC002553.1, AC003070.1, AC003092.1, AC003101.2, AC003102.1, AC003666.1, AC003687.1, AC003688.2, AC003982.1, AC003986.3, AC003988.1, AC003991.1, AC004053.1, AC004069.1, AC004156.1, AC004223.4, AC004233.1, AC004233.2, AC004241.4, AC004257.1,
AC004263.1, AC004466.2, AC004471.1, AC004477.3, AC004528.2, AC004637.1, AC004691.1, AC004702.1, AC004706.1, AC004771.2, AC004771.3, AC004771.4, AC004803.1, AC004817.3, AC004825.2, AC004830.2, AC004839.2, AC004870.2, AC004895.1, AC004908.2, AC004917.1, AC004975.2, AC005005.4, AC005008.2, AC005013.1,
AC005042.2, AC005096.1, AC005154.3, AC005224.1, AC005225.2, AC005229.4, AC005256.1, AC005280.1, AC005288.1, AC005329.2, AC005330.1, AC005332.1, AC005332.4, AC005339.1, AC005342.1, AC005355.1, AC005379.1, AC005381.1, AC005383.1, AC005392.1, AC005479.1, AC005486.1, AC005519.1, AC005523.1, AC005540.1,
AC005544.2, AC005546.1, AC005606.2, AC005609.5, AC005614.1, AC005618.1, AC005625.1, AC005696.1, AC005696.2, AC005703.1, AC005703.4, AC005726.5, AC005746.2, AC005759.1, AC005779.2, AC005785.1, AC005786.2, AC005823.1, AC005828.4, AC005828.5, AC005837.4, AC005901.1, AC005908.2, AC005912.2, AC005920.1,
AC005920.4, AC005921.2, AC005972.1, AC005972.3, AC006017.1, AC006026.3, AC006058.3, AC006076.1, AC006111.1, AC006111.2, AC006116.5, AC006116.9, AC006146.1, AC006157.1, AC006159.2, AC006205.1, AC006213.2, AC006238.1, AC006299.1, AC006305.1, AC006357.1, AC006435.1, AC006449.2, AC006449.6, AC006482.1,
AC006483.2, AC006504.7, AC006511.4, AC007029.1, AC007193.1, AC007216.2, AC007218.1, AC007249.1, AC007250.1, AC007283.1, AC007292.3, AC007375.3, AC007383.3, AC007403.1, AC007405.3, AC007463.1, AC007493.2, AC007513.1, AC007527.1, AC007552.2, AC007563.2, AC007570.1, AC007610.2, AC007637.1, AC007663.3,
AC007686.3, AC007731.3, AC007780.1, AC007834.1, AC007849.1, AC007879.3, AC007881.2, AC007881.3, AC007950.2, AC007953.1, AC007991.3, AC007993.2, AC007996.1, AC008050.1, AC008060.2, AC008063.2, AC008080.3, AC008083.2, AC008115.1, AC008115.3, AC008147.1, AC008280.3, AC008395.1, AC008403.3, AC008406.3,
AC008429.3, AC008438.2, AC008443.4, AC008494.3, AC008507.2, AC008522.1, AC008543.5, AC008555.3, AC008567.2, AC008572.1, AC008608.2, AC008622.2, AC008659.1, AC008667.1, AC008686.1, AC008687.3, AC008703.1, AC008708.1, AC008734.2, AC008735.2, AC008736.2, AC008738.1, AC008738.6, AC008750.4, AC008753.2,
AC008763.1, AC008764.2, AC008764.5, AC008764.6, AC008808.2, AC008870.2, AC008875.1, AC008878.4, AC008895.1, AC008897.2, AC008897.3, AC008937.1, AC008991.1, AC009034.1, AC009041.1, AC009055.2, AC009061.1, AC009065.1, AC009065.5, AC009065.7, AC009088.3, AC009093.2, AC009093.4, AC009093.6, AC009097.2,
AC009097.4, AC009102.2, AC009119.2, AC009120.5, AC009126.1, AC009133.2, AC009133.3, AC009133.4, AC009139.1, AC009139.2, AC009163.7, AC009229.1, AC009269.3, AC009269.5, AC009271.1, AC009276.1, AC009305.1, AC009309.1, AC009320.1, AC009403.2, AC009446.1, AC009487.1, AC009487.3, AC009495.3, AC009511.2,
AC009542.1, AC009560.1, AC009570.1, AC009654.1, AC009743.1, AC009812.1, AC009950.1, AC009961.1, AC009974.1, AC009996.1, AC010082.1, AC010198.1, AC010201.1, AC010205.1, AC010223.1, AC010271.2, AC010319.3, AC010319.5, AC010320.3, AC010327.5, AC010333.3, AC010335.1, AC010336.1, AC010336.2, AC010336.3,
AC010422.4, AC010487.3, AC010504.1, AC010525.1, AC010542.2, AC010654.1, AC010729.2, AC010735.2, AC010761.2, AC010761.3, AC010761.5, AC010761.6, AC010776.2, AC010894.3, AC010907.1, AC010913.1, AC010976.1, AC010980.1, AC010997.2, AC010997.3, AC010997.5, AC011337.1, AC011410.1, AC011445.2, AC011455.1,
AC011466.1, AC011468.3, AC011468.5, AC011474.2, AC011479.3, AC011481.1, AC011495.3, AC011498.1, AC011586.1, AC011591.1, AC011601.1, AC011603.3, AC011726.3, AC011731.1, AC011815.1, AC011990.1, AC012038.1, AC012055.1, AC012065.1, AC012150.1, AC012306.2, AC012313.7, AC012313.9, AC012317.1, AC012339.1,
AC012358.3, AC012363.2, AC012368.1, AC012370.1, AC012409.1, AC012409.4, AC012435.3, AC012485.1, AC012506.2, AC012507.3, AC012508.1, AC012508.2, AC012560.1, AC012574.1, AC012615.1, AC012615.4, AC012668.2, AC012676.3, AC013356.2, AC013356.3, AC013394.1, AC013436.1, AC013451.2, AC013565.3, AC013652.2,
AC013726.1, AC013731.1, AC015712.1, AC015712.7, AC015726.1, AC015726.2, AC015795.1, AC015802.4, AC015802.5, AC015813.4, AC015819.1, AC015819.2, AC015849.2, AC015871.4, AC015878.2, AC015909.3, AC015912.1, AC015912.3, AC015917.2, AC015936.2, AC016027.1, AC016027.3, AC016257.1, AC016396.2, AC016405.2,
AC016526.2, AC016586.1, AC016700.3, AC016735.1, AC016737.2, AC016738.1, AC016773.1, AC016831.1, AC016876.3, AC016907.2, AC017002.1, AC017002.5, AC017015.2, AC017053.1, AC017083.1, AC017100.1, AC017104.1, AC017116.1, AC018358.1, AC018521.3, AC018552.3, AC018553.2, AC018557.1, AC018607.1, AC018616.1,
AC018638.7, AC018653.1, AC018653.3, AC018680.1, AC018690.1, AC018730.1, AC018761.2, AC018761.3, AC018761.4, AC018809.2, AC018866.1, AC018926.2, AC019118.2, AC019131.1, AC019197.1, AC019209.1, AC019254.1, AC019257.2, AC019294.3, AC019349.1, AC020558.1, AC020656.2, AC020659.2, AC020663.2, AC020765.2,
AC020891.1, AC020900.1, AC020910.5, AC020922.4, AC020978.4, AC021016.3, AC021188.1, AC021192.1, AC021242.3, AC021491.1, AC021549.1, AC021713.1, AC021739.2, AC021739.5, AC021755.3, AC021785.1, AC021818.1, AC021860.1, AC022007.1, AC022034.4, AC022098.2, AC022098.4, AC022113.1, AC022154.1, AC022166.2,
AC022167.1, AC022182.1, AC022364.1, AC022509.3, AC022509.4, AC022596.2, AC022613.2, AC022706.1, AC022784.3, AC022915.3, AC022916.1, AC023137.1, AC023310.4, AC023509.3, AC023790.2, AC023794.6, AC023813.1, AC023825.2, AC024075.2, AC024267.6, AC024361.1, AC024361.3, AC024560.1, AC024575.1, AC024592.1,
AC024619.2, AC024651.2, AC024884.2, AC024909.1, AC025031.3, AC025048.1, AC025162.2, AC025171.4, AC025187.1, AC025259.1, AC025262.1, AC025280.1, AC025280.2, AC025283.2, AC025287.2, AC025442.1, AC025465.1, AC025465.2, AC025580.3, AC025752.1, AC025754.1, AC025766.1, AC025810.1, AC025857.2, AC026124.1,
AC026124.2, AC026191.1, AC026202.2, AC026316.2, AC026333.3, AC026336.2, AC026458.2, AC026462.4, AC026471.1, AC026471.4, AC026583.1, AC026620.1, AC026691.1, AC026726.1, AC026770.1, AC026780.2, AC026785.3, AC026803.1, AC026803.2, AC026954.3, AC027031.2, AC027237.4, AC027243.1, AC027243.2, AC027277.2,
AC027288.1, AC027307.1, AC027449.1, AC027575.2, AC027644.3, AC027682.2, AC027682.3, AC027682.4, AC027682.5, AC027682.6, AC027763.2, AC027801.1, AC027801.3, AC027808.2, AC034102.3, AC034102.6, AC034206.1, AC036176.3, AC037459.3, AC039056.2, AC040170.1, AC040914.1, AC040934.1, AC040977.1, AC044839.2,
AC044849.1, AC048341.2, AC048344.4, AC051619.6, AC051619.8, AC051649.1, AC053503.5, AC055811.1, AC055811.3, AC061975.1, AC062004.1, AC062015.1, AC063962.1, AC063976.1, AC064801.1, AC064802.1, AC064807.3, AC064836.3, AC067750.1, AC067751.1, AC067817.2, AC067852.3, AC067930.1, AC067930.3, AC067960.1,
AC068025.1, AC068051.1, AC068189.1, AC068205.1, AC068205.2, AC068385.1, AC068389.2, AC068397.1, AC068418.1, AC068473.5, AC068580.1, AC068675.1, AC068724.1, AC068768.1, AC068790.6, AC068831.6, AC068987.2, AC069148.1, AC069185.1, AC069213.1, AC072062.1, AC073046.1, AC073050.1, AC073263.1, AC073263.2,
AC073283.2, AC073288.1, AC073314.1, AC073389.1, AC073476.4, AC073508.3, AC073517.1, AC073530.1, AC073655.1, AC073655.2, AC073657.1, AC073842.1, AC073842.2, AC073896.4, AC073957.1, AC073957.2, AC074011.1, AC074032.1, AC074044.1, AC074050.2, AC074099.1, AC074135.1, AC074135.2, AC074194.1, AC074212.1,
AC074286.1, AC076968.1, AC078777.1, AC078802.1, AC078846.1, AC078850.2, AC078880.2, AC078880.4, AC078883.2, AC078909.1, AC078929.1, AC079174.1, AC079210.1, AC079248.1, AC079305.1, AC079305.3, AC079313.2, AC079336.1, AC079447.1, AC079610.1, AC079790.1, AC079834.2, AC079896.1, AC079949.1, AC079949.2,
AC080013.5, AC080075.1, AC080078.1, AC080129.1, AC080188.1, AC083801.2, AC083841.2, AC083843.2, AC083862.2, AC083880.1, AC083900.1, AC084018.1, AC084018.2, AC084082.1, AC084125.1, AC084125.4, AC084346.1, AC084398.2, AC084809.1, AC084824.5, AC084871.1, AC087190.2, AC087239.1, AC087276.2, AC087289.1,
AC087289.2, AC087289.5, AC087388.1, AC087392.3, AC087392.5, AC087500.2, AC087521.1, AC087521.3, AC087620.1, AC087623.2, AC087623.3, AC087627.1, AC087741.1, AC087749.2, AC087752.3, AC087894.2, AC090115.1, AC090164.2, AC090286.1, AC090360.1, AC090409.1, AC090607.5, AC090617.2, AC090617.3, AC090630.1,
AC090679.2, AC090791.1, AC090826.2, AC090844.2, AC090912.1, AC090922.1, AC090948.2, AC090952.2, AC090970.1, AC090970.2, AC091045.1, AC091062.1, AC091133.3, AC091212.1, AC091271.1, AC091564.2, AC091564.3, AC091564.6, AC091588.1, AC091769.2, AC091820.2, AC091891.1, AC091965.1, AC092067.1, AC092068.1,
AC092112.1, AC092117.1, AC092118.2, AC092119.2, AC092119.3, AC092120.1, AC092127.1, AC092130.1, AC092142.2, AC092143.2, AC092171.4, AC092265.1, AC092279.1, AC092327.2, AC092435.1, AC092468.1, AC092490.2, AC092535.4, AC092634.4, AC092673.1, AC092675.1, AC092675.2, AC092687.2, AC092720.1, AC092747.1,
AC092794.1, AC092807.1, AC092807.3, AC092839.2, AC092920.1, AC092941.1, AC092941.2, AC092944.1, AC093010.2, AC093083.1, AC093152.1, AC093249.2, AC093424.1, AC093484.2, AC093503.1, AC093512.1, AC093585.1, AC093591.2, AC093620.1, AC093627.3, AC093627.7, AC093668.2, AC093702.1, AC093732.1, AC093752.2,
AC093904.1, AC093915.1, AC095057.2, AC095057.3, AC096536.2, AC096649.1, AC096745.2, AC096920.1, AC097358.2, AC097372.1, AC097487.1, AC097532.2, AC097639.1, AC097724.1, AC098614.1, AC098828.2, AC098850.2, AC098934.4, AC099314.1, AC099329.1, AC099343.2, AC099398.1, AC099508.1, AC099521.1, AC099524.1,
AC099541.1, AC099684.3, AC099687.1, AC099811.5, AC100778.2, AC100778.3, AC100788.1, AC100791.1, AC100793.2, AC100810.3, AC100830.3, AC100835.1, AC100861.2, AC102953.2, AC103564.1, AC103591.3, AC103724.3, AC103740.2, AC103925.1, AC103952.1, AC104071.1, AC104116.1, AC104123.1, AC104129.1, AC104135.1,
AC104187.1, AC104389.5, AC104411.1, AC104445.1, AC104461.1, AC104506.1, AC104521.1, AC104532.2, AC104534.1, AC104564.2, AC104564.3, AC104564.4, AC104564.5, AC104640.1, AC104653.2, AC104662.2, AC104695.4, AC104777.1, AC105020.2, AC105020.6, AC105105.3, AC105105.4, AC105137.2, AC105206.1, AC105219.2,
AC105275.1, AC105460.1, AC105935.1, AC105935.2, AC106028.2, AC106037.3, AC106739.1, AC106782.5, AC106789.1, AC106791.2, AC106795.3, AC106795.5, AC106820.3, AC106820.4, AC106870.1, AC106900.1, AC107294.3, AC107375.1, AC108002.1, AC108025.1, AC108134.2, AC108134.3, AC108136.1, AC108142.1, AC108449.3,
AC108463.2, AC108488.1, AC108681.1, AC108693.2, AC109460.4, AC109462.2, AC109492.1, AC110285.5, AC110285.6, AC110716.1, AC110769.1, AC110769.2, AC110792.3, AC111152.2, AC112187.3, AC112219.2, AC112220.2, AC112236.2, AC112721.2, AC112907.1, AC112907.3, AC113189.3, AC113194.1, AC113398.2, AC114271.1,
AC114488.3, AC114489.1, AC114501.3, AC114730.1, AC114803.1, AC114956.1, AC114956.3, AC115102.1, AC115618.1, AC115618.2, AC116021.1, AC116025.2, AC116036.2, AC116312.1, AC116337.3, AC116351.2, AC116609.2, AC117383.1, AC117394.2, AC117498.1, AC118553.1, AC118754.2, AC118755.2, AC119427.1, AC120024.1,
AC120114.2, AC120498.9, AC121247.1, AC121338.1, AC121338.2, AC121757.1, AC121761.2, AC123595.2, AC123768.2, AC124045.1, AC124067.2, AC124067.4, AC124276.1, AC124283.3, AC124319.2, AC124861.1, AC124944.1, AC125257.1, AC125494.1, AC125494.2, AC125603.3, AC125613.1, AC126118.1, AC126178.1, AC126696.1,
AC126763.1, AC126773.6, AC127002.2, AC127024.4, AC127024.6, AC127029.2, AC127496.3, AC127496.5, AC127521.1, AC127522.1, AC128687.2, AC128709.1, AC128709.3, AC129492.2, AC129510.1, AC130343.2, AC130710.1, AC131009.2, AC131009.3, AC131094.1, AC131159.1, AC131212.1, AC131235.3, AC131391.1, AC131934.1,
AC132872.1, AC132872.2, AC133550.3, AC133552.5, AC134043.2, AC134312.1, AC134312.3, AC134312.4, AC134312.6, AC134349.1, AC134682.1, AC134772.1, AC135048.2, AC135048.3, AC135050.1, AC135050.3, AC135050.4, AC135050.5, AC135178.4, AC135371.1, AC135782.3, AC136475.3, AC136628.1, AC136698.1, AC137590.2,
AC137630.3, AC137894.1, AC137936.1, AC138028.5, AC138207.4, AC138360.1, AC138393.3, AC138466.1, AC139149.1, AC139493.2, AC139530.1, AC139530.3, AC139887.3, AC142472.1, AC144450.1, AC144831.1, AC145124.1, AC145207.2, AC145285.3, AC145285.6, AC145423.3, AC147067.1, AC147067.2, AC147651.3, AC148477.2,
AC211433.2, AC211476.2, AC231533.1, AC233280.1, AC233992.1, AC233992.3, AC239799.1, AC242426.2, AC242426.3, AC243547.2, AC243571.2, AC243585.1, AC243585.2, AC243654.1, AC243829.1, AC243829.2, AC243965.2, AC244034.2, AC244453.2, AC245014.1, AC245014.3, AC245041.2, AC245052.1, AC245060.2, AC245140.2,
AC245884.1, AC246785.3, AC254629.1, AC254633.1, ACAA1, ACAA2, ACACA, ACACB, ACAD10, ACAD11, ACAD8, ACAD9, ACADL, ACADM, ACADS, ACADSB, ACADVL, ACAN, ACAP1, ACAP2, ACAP3, ACAT1, ACAT2, ACBD3, ACBD4,
ACBD5, ACBD7, ACCS, ACD, ACE, ACE2, ACE2-DT, ACER1, ACER2, ACER3, ACHE, ACIN1, ACKR1, ACKR2, ACKR3, ACLY, ACO1, ACO2, ACOT1, ACOT11, ACOT13, ACOT4, ACOT7, ACOT8, ACOT9,
ACOX1, ACOX2, ACOX3, ACOXL, ACP1, ACP2, ACP3, ACP5, ACP6, ACP7, ACRBP, ACSBG1, ACSBG2, ACSF2, ACSF3, ACSL1, ACSL3, ACSL4, ACSL5, ACSL6, ACSM1, ACSM3, ACSS1, ACSS2, ACSS3,
ACTA2, ACTB, ACTBL2, ACTC1, ACTG1, ACTG1P16, ACTG1P19, ACTG1P25, ACTL10, ACTL6A, ACTL6B, ACTMAP, ACTN1, ACTN1-DT, ACTN2, ACTN3, ACTN4, ACTR10, ACTR1A, ACTR1AP1, ACTR1B, ACTR2, ACTR3, ACTR3-AS1, ACTR3C,
ACTR5, ACTR6, ACTR8, ACVR1, ACVR1B, ACVR1C, ACVR2A, ACVR2B, ACVR2B-AS1, ACVRL1, ACY1, ACY3, ACYP1, ACYP2, AD000671.3, AD001527.1, ADA, ADA2, ADAD2, ADAD2-AS1, ADAM10, ADAM11, ADAM12, ADAM15, ADAM17,
ADAM19, ADAM22, ADAM23, ADAM29, ADAM33, ADAM3B, ADAM5, ADAM8, ADAM9, ADAMTS1, ADAMTS10, ADAMTS12, ADAMTS13, ADAMTS14, ADAMTS15, ADAMTS16, ADAMTS16-DT, ADAMTS17, ADAMTS18, ADAMTS19, ADAMTS2, ADAMTS3, ADAMTS4, ADAMTS5, ADAMTS6,
ADAMTS7, ADAMTS7P1, ADAMTS7P3, ADAMTS7P4, ADAMTS9, ADAMTSL1, ADAMTSL2, ADAMTSL3, ADAMTSL4, ADAMTSL5, ADAP1, ADAP2, ADAR, ADARB1, ADAT1, ADAT2, ADAT3, ADCK1, ADCK2, ADCK5, ADCY1, ADCY2, ADCY3, ADCY4, ADCY5,
ADCY6, ADCY6-DT, ADCY7, ADCY9, ADCYAP1, ADD1, ADD2, ADD3, ADD3-AS1, ADGB, ADGB-DT, ADGRA1, ADGRA2, ADGRA3, ADGRB1, ADGRB2, ADGRB3, ADGRD1, ADGRD2, ADGRE2, ADGRE3, ADGRE5, ADGRF1, ADGRF3, ADGRF4,
ADGRF5P1, ADGRG1, ADGRG3, ADGRG5, ADGRG6, ADGRL1, ADGRL1-AS1, ADGRL2, ADGRL4, ADGRV1, ADH1C, ADH5, ADH5P3, ADH7, ADHFE1, ADI1, ADIG, ADIPOR1, ADIPOR2, ADIRF, ADISSP, ADK, ADM, ADM5, ADNP,
ADNP-AS1, ADNP2, ADO, ADORA1, ADORA2A, ADORA2A-AS1, ADORA2B, ADPGK, ADPGK-AS1, ADPRH, ADPRHL1, ADPRM, ADPRS, ADRA1A, ADRA1B, ADRA1D, ADRA2A, ADRA2B, ADRA2C, ADRM1, ADSL, ADSS1, ADSS2, ADTRP, AEBP1,
AEBP2, AEN, AF099810.1, AF106564.1, AF111167.1, AF111169.1, AF111169.2, AF111169.3, AF121898.1, AF129075.2, AF129408.1, AF131215.2, AF213884.3, AF279873.3, AFAP1, AFAP1L1, AFAP1L2, AFDN, AFF1, AFF3, AFF4, AFF4-DT, AFG1L, AFG2A, AFG2B,
AFG3L1P, AFG3L2, AFMID, AFTPH, AGA, AGA-DT, AGAP1, AGAP2, AGAP2-AS1, AGAP3, AGBL1-AS1, AGBL2, AGBL3, AGBL5, AGBL5-AS1, AGER, AGFG1, AGFG2, AGGF1, AGK, AGK-DT, AGL, AGO1, AGO2, AGO3,
AGO4, AGPAT1, AGPAT2, AGPAT3, AGPAT4, AGPAT5, AGPS, AGPS-DT, AGR2, AGR3, AGRN, AGT, AGTPBP1, AGTR1, AGTRAP, AGXT, AHCTF1, AHCY, AHCYL1, AHCYL2, AHDC1, AHI1, AHI1-DT, AHNAK, AHNAK2,
AHR, AHRR, AHSA1, AHSA2P, AIDA, AIF1L, AIFM1, AIFM2, AIFM3, AIG1, AIM2, AIMP1, AIMP2, AIP, AIRE, AIRIM, AJ003147.1, AJ003147.2, AJM1, AJUBA, AK1, AK2, AK3, AK4, AK5,
AK6, AK7, AK8, AK9, AKAIN1, AKAP1, AKAP1-DT, AKAP10, AKAP11, AKAP12, AKAP13, AKAP17A, AKAP19, AKAP2, AKAP3, AKAP5, AKAP6, AKAP7, AKAP8, AKAP8L, AKAP9, AKIP1, AKIRIN1, AKIRIN2, AKNA,
AKNAD1, AKR1A1, AKR1B1, AKR1B10, AKR1C1, AKR1C4, AKR1D1, AKR7A2, AKR7L, AKT1, AKT1S1, AKT2, AKT3, AKTIP, AL008635.1, AL008718.2, AL008719.1, AL020994.1, AL020996.1, AL020996.3, AL020997.2, AL021391.1, AL021408.1, AL021578.1, AL021707.3,
AL021707.5, AL021707.8, AL021878.2, AL022157.1, AL022313.2, AL022313.4, AL022315.1, AL022322.2, AL022323.3, AL022328.1, AL022724.2, AL023693.1, AL023803.3, AL023806.1, AL023881.1, AL031289.1, AL031432.3, AL031587.2, AL031587.3, AL031595.2, AL031665.2, AL031670.1, AL031714.1, AL031768.1, AL031848.1,
AL031848.2, AL033381.2, AL033384.1, AL033528.2, AL033543.1, AL034428.1, AL034548.1, AL035045.1, AL035252.3, AL035404.2, AL035420.3, AL035427.1, AL035701.1, AL049536.1, AL049569.1, AL049597.2, AL049612.1, AL049629.1, AL049748.1, AL049780.2, AL049794.2, AL049796.1, AL049840.4, AL049870.3, AL049871.1,
AL049874.3, AL050403.2, AL080251.1, AL080276.2, AL080313.1, AL096869.3, AL109610.1, AL109614.1, AL109811.4, AL109945.1, AL109976.1, AL110504.1, AL117332.1, AL117335.1, AL117350.1, AL117378.1, AL117379.1, AL118522.1, AL118558.3, AL118558.4, AL121578.3, AL121612.1, AL121672.3, AL121761.1, AL121790.2,
AL121796.1, AL121829.2, AL121845.4, AL121885.1, AL121890.4, AL121890.5, AL121929.1, AL121944.1, AL121988.1, AL122125.1, AL132642.1, AL132711.1, AL132712.1, AL132857.1, AL133163.2, AL133230.1, AL133243.1, AL133297.1, AL133304.3, AL133343.1, AL133346.1, AL133371.1, AL133387.1, AL133387.2, AL133396.2,
AL133410.1, AL133467.2, AL133520.1, AL133551.1, AL135818.2, AL135905.1, AL136115.2, AL136131.3, AL136141.1, AL136172.1, AL136181.1, AL136298.1, AL136301.1, AL136307.1, AL136309.4, AL136361.1, AL136376.1, AL136982.7, AL137009.1, AL137060.3, AL137071.1, AL137078.2, AL137127.1, AL137779.1, AL137802.2,
AL137856.1, AL138760.1, AL138762.1, AL138767.1, AL138831.1, AL138831.2, AL138885.2, AL138895.1, AL138966.2, AL138995.1, AL139021.1, AL139035.1, AL139099.1, AL139099.4, AL139118.1, AL139161.1, AL139240.1, AL139246.1, AL139246.4, AL139246.5, AL139286.2, AL139287.1, AL139288.1, AL139317.3, AL139384.2,
AL139412.1, AL139420.2, AL139424.1, AL139807.1, AL157373.2, AL157392.3, AL157400.3, AL157400.5, AL157413.1, AL157414.1, AL157414.2, AL157709.1, AL157813.1, AL157871.5, AL157888.1, AL157904.1, AL158151.3, AL158151.4, AL158152.2, AL158206.1, AL158207.2, AL158211.3, AL158817.1, AL158835.2, AL160006.1,
AL160271.2, AL160291.1, AL160313.1, AL160408.2, AL160408.4, AL160411.1, AL161421.1, AL161431.1, AL161638.2, AL161640.1, AL161645.1, AL161668.1, AL161668.2, AL161669.3, AL161756.1, AL161772.1, AL161785.2, AL161785.3, AL161937.1, AL162171.1, AL162231.2, AL162253.1, AL162258.2, AL162274.1, AL162311.3,
AL162412.1, AL162431.1, AL162713.1, AL162741.1, AL162742.1, AL163192.1, AL163953.1, AL163974.1, AL353052.2, AL353581.1, AL353600.1, AL353622.2, AL353651.1, AL353708.1, AL353708.3, AL353771.1, AL353801.3, AL353803.2, AL353803.4, AL354707.1, AL354811.1, AL354821.1, AL354836.1, AL354892.1, AL354919.2,
AL355001.2, AL355076.2, AL355297.3, AL355303.1, AL355472.2, AL355482.1, AL355490.2, AL355581.1, AL355607.1, AL355994.3, AL356019.1, AL356441.1, AL356488.2, AL356580.1, AL356859.1, AL357033.1, AL357033.3, AL357054.3, AL357127.1, AL357140.2, AL357172.1, AL357314.1, AL357832.1, AL357936.1, AL358115.1,
AL358472.4, AL358473.1, AL358613.2, AL358779.1, AL358933.1, AL359182.1, AL359258.2, AL359317.1, AL359397.1, AL359551.1, AL359636.1, AL359706.1, AL359710.1, AL359711.2, AL359764.1, AL359878.1, AL359921.1, AL359979.1, AL360012.1, AL360157.1, AL360182.2, AL360219.1, AL360268.1, AL360270.3, AL365181.1,
AL365258.1, AL365295.1, AL365356.1, AL365356.3, AL365356.4, AL365436.2, AL389889.1, AL390066.1, AL390294.1, AL390760.1, AL390774.2, AL390778.2, AL390866.1, AL391069.3, AL391097.2, AL391262.1, AL391421.1, AL391497.1, AL391834.2, AL392023.1, AL392046.1, AL392086.1, AL392172.1, AL442128.2, AL445193.2,
AL445248.1, AL445423.1, AL445471.2, AL445645.1, AL445649.1, AL445685.1, AL449266.1, AL449423.1, AL450263.1, AL450267.1, AL450344.3, AL450468.2, AL450992.1, AL451007.2, AL451042.1, AL451069.2, AL451085.1, AL451137.2, AL451164.1, AL499627.2, AL512274.1, AL512283.1, AL512288.1, AL512306.3, AL512488.1,
AL512506.1, AL512598.1, AL512604.3, AL512625.2, AL513165.1, AL513211.1, AL513218.1, AL513314.1, AL513320.1, AL513327.1, AL513412.1, AL513523.3, AL583722.1, AL583722.2, AL583722.3, AL583722.4, AL589765.4, AL589843.1, AL589935.1, AL590068.1, AL590133.1, AL590408.1, AL590440.1, AL590560.2, AL590644.1,
AL590648.2, AL590666.1, AL590666.3, AL590705.1, AL590714.1, AL590787.1, AL591030.1, AL591167.1, AL591222.1, AL591742.2, AL591845.1, AL592071.1, AL592166.1, AL592295.4, AL592431.1, AL592431.2, AL592494.2, AL596087.3, AL596094.1, AL596223.2, AL596244.1, AL596247.1, AL596442.2, AL603832.1, AL603840.1,
AL606970.1, AL627171.1, AL645608.1, AL645608.2, AL645608.5, AL645608.7, AL645608.8, AL645924.1, AL645939.4, AL645941.1, AL645941.3, AL662844.4, AL662884.1, AL663074.1, AL669970.2, AL669970.3, AL672277.1, AL683887.1, AL691403.2, AL691432.2, AL691482.3, AL713866.1, AL713965.1, AL731571.1, AL731577.2,
AL732314.6, AL807752.3, AL844908.2, ALAD, ALAS1, ALCAM, ALDH16A1, ALDH18A1, ALDH1A1, ALDH1A2, ALDH1A3, ALDH1A3-AS1, ALDH1B1, ALDH1L1, ALDH1L1-AS1, ALDH1L2, ALDH2, ALDH3A1, ALDH3A2, ALDH3B1, ALDH3B2, ALDH4A1, ALDH5A1, ALDH6A1, ALDH7A1,
ALDH9A1, ALDOA, ALDOC, ALG1, ALG10, ALG10B, ALG11, ALG12, ALG13, ALG14, ALG1L10P, ALG1L1P, ALG1L9P, ALG2, ALG3, ALG5, ALG6, ALG8, ALG9, ALK, ALKAL1, ALKAL2, ALKBH1, ALKBH2, ALKBH3,
ALKBH3-AS1, ALKBH4, ALKBH5, ALKBH6, ALKBH7, ALMS1, ALMS1P1, ALOX12, ALOX12B, ALOX12P2, ALOX15, ALOX5, ALOX5AP, ALOXE3, ALPG, ALPI, ALPK1, ALPK2, ALPK2-AS1, ALPL, ALPP, ALS2, ALS2CL, ALX1, ALX4,
ALYREF, AMACR, AMBRA1, AMD1, AMDHD1, AMDHD2, AMER1, AMER3, AMFR, AMIGO1, AMIGO2, AMIGO3, AMMECR1L, AMN, AMN1, AMN1-AS1, AMOT, AMOTL1, AMOTL2, AMPD2, AMPD3, AMPH, AMZ1, AMZ2, AMZ2P1,
ANAPC1, ANAPC10, ANAPC11, ANAPC13, ANAPC15, ANAPC16, ANAPC2, ANAPC4, ANAPC5, ANAPC7, ANG, ANGEL1, ANGEL2, ANGPT4, ANGPTL2, ANGPTL4, ANGPTL6, ANGPTL7, ANGPTL8, ANK1, ANK2, ANK3, ANKAR, ANKDD1A, ANKDD1B,
ANKEF1, ANKFN1, ANKFY1, ANKH, ANKHD1, ANKHD1-DT, ANKHD1-EIF4EBP3, ANKIB1, ANKLE1, ANKLE2, ANKMY1, ANKMY2, ANKRA2, ANKRD1, ANKRD10, ANKRD11, ANKRD11-AS2, ANKRD11-DT, ANKRD12, ANKRD13A, ANKRD13B, ANKRD13C, ANKRD13C-DT, ANKRD13D, ANKRD16,
ANKRD17, ANKRD17-DT, ANKRD18B, ANKRD19P, ANKRD2, ANKRD20A11P, ANKRD20A3P, ANKRD20A5P, ANKRD20A8P, ANKRD22, ANKRD23, ANKRD24, ANKRD26P4, ANKRD27, ANKRD28, ANKRD29, ANKRD30BL, ANKRD31, ANKRD33, ANKRD33B, ANKRD33BP1, ANKRD34A, ANKRD34B, ANKRD34C-AS1, ANKRD35,
ANKRD36, ANKRD36B, ANKRD36BP2, ANKRD36C, ANKRD37, ANKRD39, ANKRD40, ANKRD40CL, ANKRD42, ANKRD42-DT, ANKRD44, ANKRD45, ANKRD46, ANKRD49, ANKRD50, ANKRD52, ANKRD53, ANKRD54, ANKRD55, ANKRD55-AS1, ANKRD6, ANKRD60, ANKRD63, ANKRD65, ANKRD66,
ANKRD7, ANKRD9, ANKS1A, ANKS1B, ANKS3, ANKS6, ANKUB1, ANKZF1, ANLN, ANO1, ANO10, ANO2, ANO3, ANO4, ANO6, ANO7, ANO8, ANO9, ANP32A, ANP32B, ANP32E, ANPEP, ANTKMT, ANTXR1, ANTXR2,
ANTXRL, ANXA1, ANXA10, ANXA11, ANXA2, ANXA2R, ANXA2R-AS1, ANXA3, ANXA4, ANXA5, ANXA6, ANXA7, ANXA8, ANXA8L1, ANXA9, AOAH, AOC1, AOPEP, AOX1, AOX2P, AP000240.1, AP000347.2, AP000350.5, AP000355.1, AP000365.1,
AP000432.1, AP000474.1, AP000547.3, AP000640.1, AP000692.2, AP000721.2, AP000757.2, AP000769.2, AP000781.1, AP000864.1, AP000873.4, AP000879.2, AP000892.1, AP000894.3, AP000894.4, AP000911.1, AP000915.2, AP000936.1, AP000941.1, AP000944.1, AP000997.3, AP001025.1, AP001046.1, AP001062.2, AP001063.1,
AP001107.2, AP001107.3, AP001107.5, AP001107.6, AP001160.2, AP001160.3, AP001172.2, AP001178.1, AP001189.3, AP001208.1, AP001266.1, AP001267.1, AP001267.2, AP001267.4, AP001269.4, AP001271.1, AP001363.1, AP001363.2, AP001372.1, AP001412.1, AP001429.1, AP001432.1, AP001437.1, AP001453.1, AP001496.1,
AP001496.2, AP001527.1, AP001596.1, AP001615.1, AP001619.1, AP001625.2, AP001626.1, AP001628.2, AP002358.1, AP002360.2, AP002383.2, AP002433.1, AP002478.2, AP002761.2, AP002761.4, AP002770.1, AP002807.1, AP002840.1, AP002856.3, AP002893.1, AP003031.1, AP003059.1, AP003064.1, AP003064.2, AP003068.1,
AP003068.3, AP003071.1, AP003071.3, AP003071.4, AP003119.1, AP003119.3, AP003128.1, AP003174.1, AP003393.1, AP003396.3, AP003400.1, AP003419.2, AP003419.3, AP003467.1, AP003472.2, AP003500.1, AP003550.1, AP003555.1, AP003555.2, AP003680.1, AP004609.1, AP004609.3, AP005120.1, AP005137.2, AP005203.1,
AP005264.1, AP005329.2, AP005329.3, AP005432.2, AP005482.3, AP006219.1, AP006287.2, AP006333.1, AP006621.1, AP006621.4, AP006623.1, AP006748.1, AP1AR, AP1B1, AP1G1, AP1G2, AP1G2-AS1, AP1M1, AP1M2, AP1S1, AP1S2, AP1S3, AP2A1, AP2A2, AP2B1,
AP2M1, AP2S1, AP3B1, AP3B2, AP3D1, AP3M1, AP3M2, AP3S1, AP3S2, AP4B1, AP4B1-AS1, AP4E1, AP4M1, AP4S1, AP5B1, AP5M1, AP5S1, AP5Z1, APAF1, APBA1, APBA2, APBA3, APBB1, APBB1IP, APBB2,
APBB3, APC, APC2, APCDD1, APCDD1L, APCDD1L-DT, APEH, APELA, APEX1, APEX2, APH1A, APH1B, API5, APIP, APLF, APLNR, APLP1, APLP2, APMAP, APOA5, APOBEC3A, APOBEC3B, APOBEC3C, APOBEC3D, APOBEC3G,
APOBEC3H, APOC1, APOC2, APOC4, APOD, APOE, APOH, APOL1, APOL2, APOL3, APOL4, APOLD1, APOLTP, APOM, APOO, APOOL, APP, APP-DT, APPBP2, APPL1, APPL2, APRT, APTR, APTX, AQP1,
AQP10, AQP11, AQP12B, AQP3, AQP4, AQP5, AQP5-AS1, AQP6, AQP7, AQR, AR, ARAF, ARAP1, ARAP2, ARAP2-AS1, ARAP3, ARB2A, ARC, ARCN1, AREG, AREL1, ARF1, ARF3, ARF4, ARF5,
ARF6, ARFGAP1, ARFGAP2, ARFGAP3, ARFGEF1, ARFGEF1-DT, ARFGEF2, ARFGEF3, ARFIP1, ARFIP2, ARFRP1, ARG2, ARGLU1, ARHGAP1, ARHGAP10, ARHGAP11A, ARHGAP11B-DT, ARHGAP12, ARHGAP17, ARHGAP18, ARHGAP19, ARHGAP19-SLIT1, ARHGAP20, ARHGAP21, ARHGAP22,
ARHGAP23, ARHGAP24, ARHGAP25, ARHGAP26, ARHGAP27, ARHGAP27P1-BPTFP1-KPNA2P3, ARHGAP28, ARHGAP29, ARHGAP29-AS1, ARHGAP30, ARHGAP31, ARHGAP31-AS1, ARHGAP32, ARHGAP33, ARHGAP35, ARHGAP36, ARHGAP4, ARHGAP40, ARHGAP42, ARHGAP42-AS1, ARHGAP44, ARHGAP45, ARHGAP5, ARHGAP6, ARHGAP8,
ARHGAP9, ARHGDIA, ARHGDIB, ARHGDIG, ARHGEF1, ARHGEF10, ARHGEF10L, ARHGEF11, ARHGEF12, ARHGEF15, ARHGEF16, ARHGEF17, ARHGEF17-AS1, ARHGEF18, ARHGEF19, ARHGEF2, ARHGEF2-AS2, ARHGEF25, ARHGEF26, ARHGEF26-AS1, ARHGEF28, ARHGEF3, ARHGEF37, ARHGEF38, ARHGEF39,
ARHGEF4, ARHGEF4-AS1, ARHGEF40, ARHGEF6, ARHGEF7, ARHGEF7-AS2, ARHGEF9, ARID1A, ARID1B, ARID2, ARID3A, ARID3B, ARID3C, ARID4A, ARID4B, ARID5A, ARID5B, ARIH1, ARIH2, ARIH2OS, ARK2C, ARK2N, ARL1, ARL10, ARL11

Factor: KLF4 (KLF transcription factor 4)
